# frontotemporal dementia 1

Organism: Rattus norvegicus
Source: Alliance of Genome Resources disease annotations
Evidence codes: IEA electronic annotation

A frontotemporal dementia that has material basis in heterozygous mutation in the MAPT gene, which encodes microtubule-associated protein tau, on chromosome 17q21.

Associated genes (2):
- Mapt (microtubule-associated protein tau): implicated via orthology, IEA based on MAPT (Hsa)
- Psen1 (presenilin 1): implicated via orthology, IEA based on PSEN1 (Hsa)

Identifier: DOID:0051060
Synonyms: FTD1
Parent terms: is a frontotemporal dementia
